Organism: Homo sapiens
Source: Enrichr library MAGMA Drugs and Diseases
Set type: genes mapped to variants associated with a trait
Resource: https://github.com/nybell/drugsets/tree/main/DATA/GENESETS

Genes (15):
ABL1, CSF1, CYP3A5, FLT1, FLT4, HIF1A, KDR, KIT, PDGFB, PDGFRA, PDGFRB, PLK4, UGT1A1, VHL, YES1

Gene list: Renal Cell Carcinoma RCC
